Gene set: cellular response to ketone
Species: Homo sapiens
Database: Harmonizome dataset GO Biological Process Annotations 2023
Description: Any process that results in a change in state or activity of a cell (in terms of movement, secretion, enzyme production, gene expression, etc.) as a result of a ketone stimulus. (Gene Ontology, GO_1901655)
Link: http://amigo.geneontology.org/amigo/term/GO_1901655
Set type: biological process
Association: gene-biological process associations from curated gene annotations
Measurement: association by literature curation

Genes (45):
ACOD1, ADAM15, ADCY1, ADCY2, ADCY3, ADCY5, ADCY6, ADCY8, AHR, AKR1B1, AKR1C2, AKR1C3, AQP1, CFTR, CREB1, DEFB104A, GAS6, GNAI1, GNB1, GNG2, GOLPH3, KLF9, LARP1, MAP4K1, MSN,
NCOA4, NR3C1, PCK1, PCK2, POSTN, PTGER2, PTGER4, PTGFR, ROCK2, SCNN1A, SCNN1B, SCNN1D, SCNN1G, SFRP1, SLC5A5, SPHK2, SPP1, SRC, TNFSF4, TRERF1
